Taxidea taxus: curated Gene Ontology annotations
Source: UniProt-GOA
Evidence codes: ISS sequence or structural similarity

mitochondrial inner membrane (cellular component, GO:0005743)
- MT-CYB (Cytochrome b): located in, ISS
- MT-ND4L (NADH-ubiquinone oxidoreductase chain 4L): located in, ISS

respiratory chain complex I (cellular component, GO:0045271)
- MT-ND4L: part of, ISS

NADH dehydrogenase (ubiquinone) activity (molecular function, GO:0008137)
- MT-ND4L: enables, ISS
